Set: regulation of T-helper 1 cell differentiation
Species: Homo sapiens
Database: Harmonizome dataset GO Biological Process Annotations 2025
Description: Any process that modulates the frequency, rate or extent of T-helper 1 cell differentiation. (Gene Ontology, GO_0045625)
Link: http://amigo.geneontology.org/amigo/term/GO:0045625
Set type: biological process
Association: gene-biological process associations from curated gene annotations
Measurement: association by literature curation

Genes (7):
- JAK3 (Janus kinase 3)
- IL27 (interleukin 27)
- CD80 (CD80 molecule)
- ANXA1 (annexin A1)
- TNFSF4 (TNF superfamily member 4)
- CCL19 (C-C motif chemokine ligand 19)
- SOCS5 (suppressor of cytokine signaling 5)
